Set: Deficiency Of Steroid 21-Monooxygenase
Species: Homo sapiens
Database: Harmonizome dataset DisGeNET Gene-Disease Associations
Link: https://www.disgenet.org/browser/0/1/0/C0268287
Set type: disease
Association: gene-disease associations curated from genetic association studies
Measurement: genetic association by data aggregation from genome-wide association and other genetic association studies

Genes (50):
- AR (androgen receptor)
- ARR3 (arrestin 3)
- BEST1 (bestrophin 1)
- BRD2 (bromodomain containing 2)
- C4A (complement C4A (Chido/Rodgers blood group))
- C4B (complement C4B (Chido/Rodgers blood group))
- C4B_2 (complement component 4B (Chido/Rodgers blood group), copy 2)
- CAPN10 (calpain 10)
- CASR (calcium sensing receptor)
- CFC1 (cryptic, EGF-CFC family member 1)
- CRH (corticotropin releasing hormone)
- CXADR (CXADR cell adhesion molecule)
- CYP11B1 (cytochrome P450 family 11 subfamily B member 1)
- CYP17A1 (cytochrome P450 family 17 subfamily A member 1)
- CYP21A2 (cytochrome P450 family 21 subfamily A member 2)
- CYP2B6 (cytochrome P450 family 2 subfamily B member 6)
- CYP2C19 (cytochrome P450 family 2 subfamily C member 19)
- CYP3A4 (cytochrome P450 family 3 subfamily A member 4)
- CYP3A7 (cytochrome P450 family 3 subfamily A member 7)
- CYP4F3 (cytochrome P450 family 4 subfamily F member 3)
- DKK1 (dickkopf Wnt signaling pathway inhibitor 1)
- DMD (dystrophin)
- FPR2 (formyl peptide receptor 2)
- GH1 (growth hormone 1)
- GLO1 (glyoxalase I)
- GNRH1 (gonadotropin releasing hormone 1)
- GRB7 (growth factor receptor bound protein 7)
- HLA-A (major histocompatibility complex, class I, A)
- HLA-B (major histocompatibility complex, class I, B)
- HLA-DOA (major histocompatibility complex, class II, DO alpha)
- HSD17B1 (hydroxysteroid 17-beta dehydrogenase 1)
- HSD3B2 (hydroxy-delta-5-steroid dehydrogenase, 3 beta- and steroid delta-isomerase 2)
- IDS (iduronate 2-sulfatase)
- IGF2 (insulin like growth factor 2)
- IRS1 (insulin receptor substrate 1)
- NR1I2 (nuclear receptor subfamily 1 group I member 2)
- NR1I3 (nuclear receptor subfamily 1 group I member 3)
- NR3C1 (nuclear receptor subfamily 3 group C member 1)
- NR3C2 (nuclear receptor subfamily 3 group C member 2)
- POMC (proopiomelanocortin)
- PRKAR1A (protein kinase cAMP-dependent type I regulatory subunit alpha)
- SPG7 (SPG7 matrix AAA peptidase subunit, paraplegin)
- TBL1XR1 (TBL1X/Y related 1)
- TNC (tenascin C)
- TNFRSF11B (TNF receptor superfamily member 11b)
- TNFRSF1B (TNF receptor superfamily member 1B)
- TNFSF11 (TNF superfamily member 11)
- TNXB (tenascin XB)
- TRIM13 (tripartite motif containing 13)
- TRIM27 (tripartite motif containing 27)
